GO term: fructokinase activity
Species: Homo sapiens
Database: Gene Ontology annotations
Description: Catalysis of the reaction: ATP + D-fructose = ADP + D-fructose 6-phosphate.
Identifier: GO:0008865
Parent terms: is a hexokinase activity
Aspect: molecular function
Evidence codes: EXP inferred from experiment; IBA biological aspect of ancestor; IEA electronic annotation; ISS sequence or structural similarity

Genes annotated directly (5):
- GCK (glucokinase): enables, EXP PMID:7742312; IBA; IEA
- HK1 (hexokinase 1): enables, ISS; IBA; IEA
- HK2 (hexokinase 2): enables, ISS; IBA; IEA
- HK3 (hexokinase 3): enables, ISS; IBA; IEA
- HKDC1 (hexokinase domain containing 1): enables, IBA
